PMC5593677 F2
Homo sapiens, Enrichr library PFOCR Pathways 2023

Study: PMC5593677
Set type: genes read from a pathway figure of a published paper
Resource: https://pfocr.wikipathways.org/

Genes (14):
JAK1, HDAC1, IRAK1, PKNOX1, KLF6, STAT1, AKT2, TRAF6, INHBA, EBP, KLF13, IRAK2, CXCL12, SMAD2
